Organism: Homo sapiens
Source: Gene Ontology annotations
Aspect: molecular function
Evidence codes: IEA electronic annotation; IMP mutant phenotype

Genes annotated directly (1):
- SELENBP1 (selenium binding protein 1): enables, IMP PMID:29255262; IEA

GO term: methanethiol oxidase activity
Catalysis of the reaction: methanethiol + O2 + H2O = hydrogen sulfide + formaldehyde + H2O2 + H+.
Identifier: GO:0018549
Parent terms: is a oxidoreductase activity, acting on a sulfur group of donors, oxygen as acceptor
